# pentosyltransferase activity

Organism: Nakaseomyces glabratus CBS 138
Source: Gene Ontology annotations
Aspect: molecular function
Evidence codes: IEA electronic annotation

Catalysis of the transfer of a pentosyl group from one compound (donor) to another (acceptor).

Genes annotated directly (3):
- CAGL0C01595g: enables, IEA
- CAGL0M00484g: enables, IEA
- APT1 (adenine phosphoribosyltransferase APT1): enables, IEA

Further genes annotated to more specific terms (2):
CAGL0J10494g, HIS1

Identifier: GO:0016763
Synonyms: transferase activity, transferring pentosyl groups
Parent terms: is a glycosyltransferase activity
Child terms with annotated genes: ATP phosphoribosyltransferase activity (1); purine phosphoribosyltransferase activity (2)
